Organism: Homo sapiens
Source: Probes & Drugs

Targets (5):
- CAVIN4 (caveolae associated protein 4): covalent
- MURB: covalent
- MURD: covalent
- MURE: covalent
- TGM2 (transglutaminase 2): covalent; biochemical pActivity 4.35

Compound: PD139254
